Cell type: Fibroblast, Artery, Aortic Aneurysm
Species: Mus musculus
Database: CellMarker 2.0
Cell Ontology: CL:0000057
Papers: Single-Cell Transcriptomic Profiling of Vascular Smooth Muscle Cell Phenotype Modulation in Marfan Syndrome Aortic Aneurysm. Arteriosclerosis, thrombosis, and vascular biology 2020 (PMID 32698686)
Tissue: Artery
Condition: Aortic Aneurysm

Marker genes (15):
- C3 (complement component 3): experiment (PMID 32698686)
- Clec3b (C-type lectin domain family 3, member b): experiment (PMID 32698686)
- Comp (cartilage oligomeric matrix protein): experiment (PMID 32698686)
- Cygb (cytoglobin): experiment (PMID 32698686)
- Dpep1 (dipeptidase 1): experiment (PMID 32698686)
- Ecrg4 (ECRG4 augurin precursor): reported as 1500015O10Rik; experiment (PMID 32698686)
- Gdf10 (growth differentiation factor 10): experiment (PMID 32698686)
- Hsd11b1 (hydroxysteroid 11-beta dehydrogenase 1): experiment (PMID 32698686)
- Ly6a (lymphocyte antigen 6 family member A): experiment (PMID 32698686)
- Mfap5 (microfibrillar associated protein 5): experiment (PMID 32698686)
- Pi16 (peptidase inhibitor 16): experiment (PMID 32698686)
- Prg4 (proteoglycan 4 (megakaryocyte stimulating factor, articular superficial zone protein)): experiment (PMID 32698686)
- Smoc2 (SPARC related modular calcium binding 2): experiment (PMID 32698686)
- Tnbs1 (tri-nitrobenzene sulfonic acid susceptible 1): experiment (PMID 32698686)
- Wif1 (Wnt inhibitory factor 1): experiment (PMID 32698686)
